Organism: Homo sapiens
Source: Gene Ontology annotations
Aspect: biological process
Evidence codes: IMP mutant phenotype; ISS sequence or structural similarity

Genes annotated directly (1):
- RAB26 (RAB26, member RAS oncogene family): involved in, IMP PMID:20038531; ISS

Further genes annotated to more specific terms (12):
ASCL3, FGF10, FGFR2, IGSF3, NKX3-1, NR5A2, PTF1A, SRP54, TGFB1, TGFB2, TGFB3, WLS

GO term: exocrine system development
Progression of the exocrine system over time, from its formation to a mature structure. The exocrine system is a system of hormones and glands, where the glands secrete straight to a target site via ducts or tubes. The human exocrine system includes the salivary glands, sweat glands and many glands of the digestive system.
Identifier: GO:0035272
Parent terms: is a system development; is a animal gross anatomical part developmental process
Child terms with annotated genes: salivary gland development (7); exocrine pancreas development (4); lacrimal gland development (3)
